# mismatch repair (I) (M22.0)

Organism: Homo sapiens
Source: Blood transcription modules (Li and others, 2014)

Genes (27):
- BUB1 (BUB1 mitotic checkpoint serine/threonine kinase)
- CENPK (centromere protein K)
- CHEK1 (checkpoint kinase 1)
- EXO1 (exonuclease 1)
- FIGNL1 (fidgetin like 1)
- GMNN (geminin DNA replication inhibitor)
- MCM6 (minichromosome maintenance complex component 6)
- MSH2 (mutS homolog 2)
- MSH6 (mutS homolog 6)
- NCAPG2 (non-SMC condensin II complex subunit G2)
- PCNA (proliferating cell nuclear antigen)
- POLA1 (DNA polymerase alpha 1, catalytic subunit)
- POLD3 (DNA polymerase delta 3, accessory subunit)
- PRIM1 (DNA primase subunit 1)
- RACGAP1 (Rac GTPase activating protein 1)
- RFC2 (replication factor C subunit 2)
- RFC3 (replication factor C subunit 3)
- RFC4 (replication factor C subunit 4)
- RFC5 (replication factor C subunit 5)
- RMI1 (RecQ mediated genome instability 1)
- RPA3 (replication protein A3)
- SMC1A (structural maintenance of chromosomes 1A)
- SMC2 (structural maintenance of chromosomes 2)
- SSBP1 (single stranded DNA binding protein 1)
- TMPO (thymopoietin)
- TOPBP1 (DNA topoisomerase II binding protein 1)
- ZWINT (ZW10 interacting kinetochore protein)
